Organism: Bos taurus
Source: Gene Ontology annotations
Aspect: biological process
Evidence codes: IEA electronic annotation; ISS sequence or structural similarity

Genes annotated directly (1):
- YTHDF2 (YTH N6-methyladenosine RNA binding protein F2): involved in, ISS; IEA

GO term: spermatogonial cell division
The mitotic divisions of the primary spermatogonial cell (a primordial male germ cell) to form secondary spermatogonia (primary spermatocytes).
Identifier: GO:0007284
Synonyms: spermatogonium division
Parent terms: is a cell division; part of spermatogenesis
